vacuolar transmembrane transport
Xenopus tropicalis, Gene Ontology annotations

The process in which a solute is transported from one side of the vacuolar membrane to the other.

Identifier: GO:0034486
Synonyms: vacuolar membrane transport
Parent terms: is a transmembrane transport
Aspect: biological process
Evidence codes: IBA biological aspect of ancestor

Genes annotated directly (1):
- slc46a3 (solute carrier family 46 member 3): involved in, IBA
